Organism: Candida albicans SC5314
Source: Gene Ontology annotations
Aspect: molecular function
Evidence codes: IBA biological aspect of ancestor

Genes annotated directly (1):
- DIE2 (dolichyl-P-Glc:Glc(2)Man(9)GlcNAc(2)-PP-dolichol alpha-1,2- glucosyltransferase): enables, IBA

GO term: dolichyl pyrophosphate Glc2Man9GlcNAc2 alpha-1,2-glucosyltransferase activity
Catalysis of the addition of the third glucose residue to the lipid-linked oligosaccharide precursor for N-linked glycosylation; the transfer of glucose from dolichyl phosphate glucose (Dol-P-Glc) on to the lipid-linked oligosaccharide Glc(2)Man(9)GlcNAc(2)-PP-Dol.
Identifier: GO:0106073
Parent terms: is a dolichyl-phosphate-glucose-glycolipid alpha-glucosyltransferase activity
